Organism: Homo sapiens
Source: Enrichr library DSigDB
Set type: genes related to a drug: targets, kinase assay hits, perturbation signatures and literature links
Resource: http://tanlab.ucdenver.edu/DSigDB/DSigDBv1.0/

Genes (38):
- SMAD3 (SMAD family member 3)
- PPP2CB (protein phosphatase 2 catalytic subunit beta)
- IDH1 (isocitrate dehydrogenase (NADP(+)) 1)
- NFKBIA (NFKB inhibitor alpha)
- MTOR (mechanistic target of rapamycin kinase)
- MDM4 (MDM4 regulator of p53)
- PPP1CA (protein phosphatase 1 catalytic subunit alpha)
- ADRB2 (adrenoceptor beta 2)
- PAX8 (paired box 8)
- TNFRSF10B (TNF receptor superfamily member 10b)
- ATAD5 (ATPase family AAA domain containing 5)
- NFKB1 (nuclear factor kappa B subunit 1)
- VDR (vitamin D receptor)
- NR2F2 (nuclear receptor subfamily 2 group F member 2)
- MMVP1 (myxomatous mitral valve prolapse 1)
- CYP19A1 (cytochrome P450 family 19 subfamily A member 1)
- MDM2 (MDM2 proto-oncogene)
- ESR1 (estrogen receptor 1)
- NCOA2 (nuclear receptor coactivator 2)
- EPAS1 (endothelial PAS domain protein 1)
- PPP1R2 (protein phosphatase 1 regulatory inhibitor subunit 2)
- PPP5C (protein phosphatase 5 catalytic subunit)
- DRD3 (dopamine receptor D3)
- CFTR (CF transmembrane conductance regulator)
- EPHB2 (EPH receptor B2)
- PRNP (prion protein (Kanno blood group))
- GLP1R (glucagon like peptide 1 receptor)
- CYCS (cytochrome c, somatic)
- NCOA3 (nuclear receptor coactivator 3)
- AR (androgen receptor)
- MAPK1 (mitogen-activated protein kinase 1)
- CASP3 (caspase 3)
- PPARG (peroxisome proliferator activated receptor gamma)
- NR3C1 (nuclear receptor subfamily 3 group C member 1)
- RNY4 (RNA, Ro60-associated Y4)
- BCL2 (BCL2 apoptosis regulator)
- THPO (thrombopoietin)
- MITF (melanocyte inducing transcription factor)

Set: cantharidin BOSS
